# mir-194

Organism: Rattus norvegicus
Source: miEAA, miRBase Family precursor

microRNAs (2):
rno-mir-194-1, rno-mir-194-2
